Organism: Homo sapiens
Source: Harmonizome dataset GO Biological Process Annotations
Set type: biological process
Association: gene-biological process associations from curated gene annotations
Measurement: association by literature curation

Genes (7):
BRF1, CRCP, GTF3C4, POLR3G, POLR3GL, POLR3H, SNAPC5

Gene set: transcription initiation from rna polymerase iii promoter
Any process involved in the assembly of the RNA polymerase III preinitiation complex (PIC) at an RNA polymerase III promoter region of a DNA template, resulting in the subsequent synthesis of RNA from that promoter. The initiation phase includes PIC assembly and the formation of the first few bonds in the RNA chain, including abortive initiation, which occurs when the first few nucleotides are repeatedly synthesized and then released. Promoter clearance, or release, is the transition between the initiation and elongation phases of transcription. (Gene Ontology, GO_0006384)
Link: http://amigo.geneontology.org/amigo/term/GO:0006384
